Organism: Homo sapiens
Source: Enrichr library Rummagene signatures
Set type: gene sets mined from supplementary tables of open-access papers
Resource: https://rummagene.com/

Labelled up (17):
RUNDC3A, RRAS, LGALS9B, LGALS9, RHBDF1, PYCARD, STAP2, TMPRSS3, TRIM6, TAX1BP3, TUBB4A, NCK2, SYT7, TESC, TXN, LGALS9C, RGMA

Gene list: PMC6547541-13059 2019 1713 MOESM2 ESM.xlsx-Eig UP-Unnamed 34
Study: PMC6547541
